Left ventricular noncompaction ORPHA:54260
Homo sapiens, Enrichr library Orphanet Augmented 2021

Set type: genes associated with a disease
Resource: http://www.orphadata.org/

Genes (110):
- MYOZ2 (myozenin 2)
- MYADML2 (myeloid associated differentiation marker like 2)
- SPHKAP (SPHK1 interactor, AKAP domain containing)
- SCHIP1 (schwannomin interacting protein 1)
- CASQ2 (calsequestrin 2)
- C14orf180 (chromosome 14 open reading frame 180)
- ANK2 (ankyrin 2)
- SMPX (small muscle protein X-linked)
- STYXL2 (serine/threonine/tyrosine interacting like 2)
- PGAM2 (phosphoglycerate mutase 2)
- LGI4 (leucine rich repeat LGI family member 4)
- MYBPC3 (myosin binding protein C3)
- MYH7B (myosin heavy chain 7B)
- ACTN2 (actinin alpha 2)
- MYL3 (myosin light chain 3)
- NES (nestin)
- PPP1R3A (protein phosphatase 1 regulatory subunit 3A)
- RILPL1 (Rab interacting lysosomal protein like 1)
- C10orf71 (chromosome 10 open reading frame 71)
- LMOD1 (leiomodin 1)
- CASQ1 (calsequestrin 1)
- TNNI1 (troponin I1, slow skeletal type)
- TRIM63 (tripartite motif containing 63)
- HSPB8 (heat shock protein family B (small) member 8)
- ARHGEF17 (Rho guanine nucleotide exchange factor 17)
- KLHL38 (kelch like family member 38)
- ACTC1 (actin alpha cardiac muscle 1)
- SGCA (sarcoglycan alpha)
- LMNA (lamin A/C)
- MIB1 (MIB E3 ubiquitin protein ligase 1)
- FLNC (filamin C)
- LMOD2 (leiomodin 2)
- CAV3 (caveolin 3)
- SYNPO2L (synaptopodin 2 like)
- EXTL1 (exostosin like glycosyltransferase 1)
- PDZRN3 (PDZ domain containing ring finger 3)
- CMYA5 (cardiomyopathy associated 5)
- CAMK2A (calcium/calmodulin dependent protein kinase II alpha)
- ASB10 (ankyrin repeat and SOCS box containing 10)
- FABP3 (fatty acid binding protein 3)
- DES (desmin)
- TRIM54 (tripartite motif containing 54)
- SRL (sarcalumenin)
- LDB3 (LIM domain binding 3)
- PTPN21 (protein tyrosine phosphatase non-receptor type 21)
- ENTREP1 (endosomal transmembrane epsin interactor 1)
- MYH7 (myosin heavy chain 7)
- HHATL (hedgehog acyltransferase like)
- PLEKHM2 (pleckstrin homology and RUN domain containing M2)
- COX6A2 (cytochrome c oxidase subunit 6A2)
- HSPB3 (heat shock protein family B (small) member 3)
- MIB2 (MIB E3 ubiquitin protein ligase 2)
- CTNNA3 (catenin alpha 3)
- RPL7P3 (ribosomal protein L7 pseudogene 3)
- ATP1A2 (ATPase Na+/K+ transporting subunit alpha 2)
- MYL7 (myosin light chain 7)
- SLC4A3 (solute carrier family 4 member 3)
- FNDC5 (fibronectin type III domain containing 5)
- DTNA (dystrobrevin alpha)
- CAP2 (cyclase associated actin cytoskeleton regulatory protein 2)
- OBSL1 (obscurin like cytoskeletal adaptor 1)
- JPH2 (junctophilin 2)
- HSPB7 (heat shock protein family B (small) member 7)
- SGCG (sarcoglycan gamma)
- NRAP (nebulin related anchoring protein)
- CRYAB (crystallin alpha B)
- ITGA7 (integrin subunit alpha 7)
- PTH1R (parathyroid hormone 1 receptor)
- PDE4DIP (phosphodiesterase 4D interacting protein)
- SORBS1 (sorbin and SH3 domain containing 1)
- ACTA1 (actin alpha 1, skeletal muscle)
- KIF1B (kinesin family member 1B)
- PPP1R12B (protein phosphatase 1 regulatory subunit 12B)
- PRSS42P (serine protease 42, pseudogene)
- DUSP26 (dual specificity phosphatase 26)
- SMYD1 (SET and MYND domain containing 1)
- RBFOX1 (RNA binding fox-1 homolog 1)
- MYH6 (myosin heavy chain 6)
- NMRK2 (nicotinamide riboside kinase 2)
- TPM1 (tropomyosin 1)
- PHLDB1 (pleckstrin homology like domain family B member 1)
- CKMT2 (creatine kinase, mitochondrial 2)
- ADCY5 (adenylate cyclase 5)
- KIF1C (kinesin family member 1C)
- CKM (creatine kinase, M-type)
- RBM24 (RNA binding motif protein 24)
- TLN2 (talin 2)
- TNNT2 (troponin T2, cardiac type)
- HSPB2 (heat shock protein family B (small) member 2)
- DHRS7C (dehydrogenase/reductase 7C)
- KLHL40 (kelch like family member 40)
- MAP4 (microtubule associated protein 4)
- FHOD3 (formin homology 2 domain containing 3)
- PDLIM3 (PDZ and LIM domain 3)
- XIRP1 (xin actin binding repeat containing 1)
- DMPK (DM1 protein kinase)
- KLHL41 (kelch like family member 41)
- RASL12 (RAS like family 12)
- MYL2 (myosin light chain 2)
- HRC (histidine rich calcium binding protein)
- SPEG (striated muscle enriched protein kinase)
- CSDC2 (cold shock domain containing C2)
- TACC2 (transforming acidic coiled-coil containing protein 2)
- ALPK3 (alpha kinase 3)
- TRDN (triadin)
- MLIP (muscular LMNA interacting protein)
- SAMD4A (sterile alpha motif domain containing 4A)
- PRDM16 (PR/SET domain 16)
- PKP2 (plakophilin 2)
- CSRP3 (cysteine and glycine rich protein 3)
